Organism: Drosophila melanogaster
Source: Alliance of Genome Resources disease annotations
Evidence codes: IEA electronic annotation

Associated genes (12):
- Dcp-1 (Death caspase-1): marker via orthology, IEA based on Casp3 (Rno)
- Decay (Death executioner caspase related to Apopain/Yama): marker via orthology, IEA based on Casp3 (Rno)
- Drice (Death related ICE-like caspase): marker via orthology, IEA based on Casp3 (Rno)
- Dsp1 (Dorsal switch protein 1): marker via orthology, IEA based on Hmgb1 (Rno)
- FoxP (Forkhead box P): marker via orthology, IEA based on Foxp3 (Rno)
- Gprk1 (G protein-coupled receptor kinase 1): marker via orthology, IEA based on Grk2 (Rno)
- Hr3 (Hormone receptor 3): marker via orthology, IEA based on Rorc (Rno)
- Hsc70-3 (Heat shock protein 70 cognate 3): marker via orthology, IEA based on Hspa5 (Rno)
- Mhc (Myosin heavy chain): implicated via orthology, IEA based on MYH6 (Hsa)
- RpS6 (Ribosomal protein S6): implicated via orthology, IEA based on Rps6 (Rno)
- Sh (Shaker): marker via orthology, IEA based on Kcna5 (Rno)
- Sirt1 (Sirtuin 1): marker via orthology, IEA based on Sirt1 (Rno)

Disease: autoimmune myocarditis
An autoimmune disease of cardiovascular system that is characterized by inflammation of the heart muscle.
Identifier: DOID:0080767
Parent terms: is a autoimmune disease of cardiovascular system; is a myocarditis
